Organism: Rattus norvegicus
Source: Gene Ontology annotations
Aspect: biological process
Evidence codes: IBA biological aspect of ancestor; IEA electronic annotation; IMP mutant phenotype; ISO sequence orthology; ISS sequence or structural similarity

Genes annotated directly (9):
- Cd63 (Cd63 molecule): involved in, ISS; IEA; ISO
- Dab2 (DAB adaptor protein 2): involved in, ISO
- Emp2 (epithelial membrane protein 2): acts upstream of or within, ISO | involved in, IBA
- Flna (filamin A): involved in, IEA; ISO
- Lims1 (LIM zinc finger domain containing 1): acts upstream of or within, ISO | involved in, IBA; IEA
- Lims2 (LIM zinc finger domain containing 2): acts upstream of or within, ISO | involved in, IEA
- Loxl3 (lysyl oxidase-like 3): involved in, ISO
- Pcsk5 (proprotein convertase subtilisin/kexin type 5): involved in, IMP PMID:14970114
- Vtn (vitronectin): involved in, ISO

GO term: positive regulation of integrin-mediated signaling pathway
Any process that activates or increases the frequency, rate or extent of integrin-mediated signaling pathway.
Identifier: GO:2001046
Synonyms: positive regulation of integrin-mediated signalling pathway
Parent terms: is a positive regulation of signal transduction; is a regulation of integrin-mediated signaling pathway
Regulates: positively regulates integrin-mediated signaling pathway
